Gene set: HCC70
Species: Homo sapiens
Database: Enrichr library DepMap CRISPR GeneDependency CellLines 2023
Set type: genes whose CRISPR knockout reduces the fitness of a cancer cell line
Resource: https://depmap.org/

Genes (389):
ABHD17A, ACAP3, ADGRF5, ADSS2, AKT1, ALDOC, ALG10B, ANKH, AP2A1, AP3S2, APOBEC4, AQP6, ARHGAP9, ARID4B, ASH2L, ASPM, ATP23, ATP5MC2, ATP6V0A1, ATP6V0E1, B4GALT2, BAD, BBLN, BCDIN3D, BIRC6,
BLTP2, BNIP2, BOLA3, BRAT1, BRD2, BTAF1, BTBD7, C1D, C1QBP, C3orf38, C5orf15, C8orf33, C9orf78, CA5A, CACNB3, CALML6, CAMLG, CAND1, CCDC166, CCDC184, CCDC22, CCDC93, CD2BP2, CDC25B, CDC42SE1,
CDK5RAP3, CELF1, CEP43, CEP97, CERS2, CFAP57, CHKA, CISD2, CIT, CITED4, CKS2, CMAS, CNOT8, CNOT9, CNTN1, COA5, COMMD5, COMMD8, CPSF7, CRYGS, CS, CSF3, CTDNEP1, CTDSPL2, CWC25,
CYC1, DBNDD1, DCAF15, DCDC2B, DDA1, DDN, DDX19A, DEFB129, DOK1, DPM2, DPY30, DSTN, DTWD1, DUXA, DVL1, DYNC1LI2, EEF1A1, EEF1D, EFCAB3, EFR3A, EIF4H, EIF5AL1, EPOP, EPS15L1, ESCO2,
EXTL1, FAF2, FAM131A, FAM131C, FAM229A, FBLIM1, FBXL6, FCGR1A, FCHO2, FOXM1, FPGS, FURIN, GART, GET1, GFUS, GGT1, GIGYF2, GIT1, GLI4, GML, GNE, GP1BB, GPAT2, GRAP, GRK2,
GSDMA, GSDMD, H2AC25, H2AC8, H2BC26, H3-4, H4C5, HCFC1R1, HJV, HMCES, HNRNPA1L2, HOXC12, HOXC6, HPRT1, HSF1, HSPB7, HTR6, HYDIN, IGLON5, IKBKG, IL9R, INHBE, INS, INTS10, INTS15,
INTS4, JMJD6, KATNB1, KCTD10, KCTD5, KDELR2, KDF1, KHDRBS1, KIAA2013, KIF14, KIF18B, KIF2C, KIFBP, KIFC2, KMT2D, KRT25, KRT31, KRT6A, KRT72, KRT8, KRTAP10-9, KRTAP4-5, KRTAP9-6, LARP7, LCE1F,
LCE2C, LCN8, LEMD2, LENG1, LGALS9, LIN28A, LIN54, LIN7C, LLPH, LMNA, LRRC1, LRRC14, LRRC15, LST1, LTF, LYPD2, MAL, MAP2K1, MAP3K7, MAP3K8, MAPK15, MATN1, MCPH1, MDM2, MICOS10,
MIOS, MIX23, MMP23B, MROH6, MTHFD2L, MUC20, MXRA7, MYBL2, MYL6, MZF1, NACA2, NAMPT, NASP, NCOA4, NDUFB1, NFRKB, NGRN, NISCH, NPHS2, NPM1, NR2C2AP, NSUN4, ORC2, OTUB1, OTUD4,
PBX2, PCSK9, PDCD5, PDCD6, PDCL, PDZK1IP1, PEF1, PEX10, PFAS, PICALM, PIGH, PIGY, PIK3CB, PLEKHN1, POC1A, PPM1G, PPP1R1A, PRKAR1A, PRKCZ, PRRC2A, PSTK, PTBP1, PTGES2, PTP4A3, PYM1,
RAB10, RAB21, RAB6A, RAB7A, RANBP1, RBM10, RBPJ, RBSN, RHBDF1, RHOA, RHPN1, RICTOR, RLIG1, RNASEK, RNF25, RPL13A, RPL15, RPL21, RPL23A, RPL35A, RPL36A, RPL6, RPL7L1, RPRD2, RPS10,
RPS2, RPSA, RRN3, RTRAF, SCNN1D, SCRT1, SDF4, SDHAF2, SDHB, SFN, SH3BGRL3, SH3BP5L, SINHCAF, SLC20A1, SLC25A28, SLC25A33, SLC25A38, SLC25A5, SLC2A2, SLC33A2, SLC38A2, SLC3A2, SLC4A7, SLC7A5, SLFNL1,
SMG1, SMIM3, SNAP29, SNRPA, SNRPD3, SNX13, SOCS3, SOX9, SPAG5, SPMIP10, SPRR1B, SPTLC2, SSX5, STAMBP, STARD7, STUB1, SUMO2, SUZ12, SVBP, TACC3, TAF1D, TARBP2, TASOR2, TBKBP1, TDP2,
TEKT2, TEKT4, TFG, TGIF1, THAP5, THOC6, TLCD1, TMCO6, TMEM276, TMEM44, TMEM52, TMEM82, TNFRSF8, TNFSF10, TOP1MT, TPRG1, TRAF2, TRAPPC13, TRIP13, TSPAN8, TSSK3, TTC7A, TUBB4B, TYW2, UAP1,
UBA6, UBC, UBE2H, UBE2J2, UBE2Q1, UBE2S, UBE2V1, UFC1, UFL1, UGCG, USP18, VEZF1, VPS16, VPS35L, VPS52, VPS53, VPS54, VPS8, VTI1B, WDR26, WDR36, WDR53, WDR70, WDR73, XKR8,
YWHAB, YWHAZ, ZBTB7B, ZDHHC19, ZFP41, ZMYND10, ZNF2, ZNF250, ZNF511, ZNF684, ZNF69, ZNF696, ZNF839, ZNF91
